Diamond-Blackfan anemia 10
Homo sapiens, Rat Genome Database disease ontology annotations

A Diamond-Blackfan anemia that has material basis in heterozygous mutation in the RPS26 gene on chromosome 12q13.2.

Identifier: DOID:0111888
Synonyms: DBA10; RPS26-RELATED CONDITION; RPS26-related Diamond-Blackfan anemia
Parent terms: is a autosomal dominant disease; is a Diamond-Blackfan anemia
Evidence codes: EXP inferred from experiment; IAGP association of genotype and phenotype

Genes annotated directly (1):
- RPS26 (ribosomal protein S26): EXP from CTD; IAGP from ClinVar; IAGP from OMIM; 7 more
